# embryonic digestive tract morphogenesis

Organism: Drosophila melanogaster
Source: Gene Ontology annotations
Aspect: biological process
Evidence codes: IMP mutant phenotype

The process in which the anatomical structures of the digestive tract are generated and organized during embryonic development. The digestive tract is the anatomical structure through which food passes and is processed.

Genes annotated directly (1):
- gbb (glass bottom boat): involved in, IMP PMID:9521913

Further genes annotated to more specific terms (4):
- Rac1 (Rac1)
- bsk (basket)
- puc (puckered)
- tin (tinman)

Identifier: GO:0048557
Parent terms: is a embryonic organ morphogenesis; part of digestive tract morphogenesis; part of embryonic digestive tract development
Child terms with annotated genes: embryonic ectodermal digestive tract morphogenesis (4)
